beta-D-galactose catabolic process via UDP-galactose, Leloir pathway
Macaca mulatta, Gene Ontology annotations

The chemical reactions and pathways resulting in the breakdown of beta-D-galactose, via the intermediate UDP-galactose.

Identifier: GO:0033499
Synonyms: galactose breakdown via UDP-galactose; galactose catabolism via UDP-galactose; galactose degradation via UDP-galactose; Leloir Pathway
Parent terms: is a galactose catabolic process; is a organophosphate metabolic process; is a carbohydrate derivative metabolic process
Aspect: biological process
Evidence codes: IBA biological aspect of ancestor; IEA electronic annotation

Genes annotated directly (4):
- GALT (galactose-1-phosphate uridylyltransferase): involved in, IBA
- GALE (UDP-galactose-4-epimerase): involved in, IEA; IBA
- GALM (galactose mutarotase): involved in, IBA; IEA
- GALK1 (galactokinase 1): involved in, IEA
